linkage
Homo sapiens, Harmonizome dataset GeneRIF Biological Term Annotations

Set type: biological term
Association: gene-biological term associations from literature-supported statements describing functions of genes
Measurement: association by literature curation

Genes (644):
AASTH42, ABCB1, ABCB11, ABCC5, ABCC6, ABCC8, ABO, ACAA2, ACAN, ACE, ACTN1, ACTN2, ACVR1, ADA, ADAD1, ADCY9, ADH1C, ADIPOQ, ADIPOR2, ADM, ADORA2A, ADRA1A, ADRA2A, ADRB2, AGT,
AGTR1, AICDA, AIF1, AKAP13, ALDH2, ALPP, ANGPT1, ANGPT4, ANIB1, ANKK1, APC, APEX1, APOA1, APOA4, APOA5, APOB, APOBEC3H, APOC1, APOC3, APOE, APP, AR, ARF6, ARHGEF28, ARNT,
ART1, ARVCF, ATM, ATN1, ATP1A2, ATXN1, ATXN3, AURKB, AUTS1, AVPR1A, B3GAT3, BAG4, BCL2, BDNF, BDP1, BLM, BLTP1, BMP4, BMPR1A, BMPR1B, BNIP1, BNIP3, BP33, BRCA1, BRCA2,
BRCATA, BRD2, BTNL2, BUD13, C2, C3, CACNA1A, CACNA1C, CACNA1G, CACNA1H, CACNG3, CALCRL, CAPN10, CARD14, CASP3, CAST, CCL8, CCND1, CCR1, CCR2, CCR5, CD24, CD28, CD44, CD63,
CD79B, CDH5, CDK2, CDK4, CDKN1A, CDKN2A, CEBPB, CERS4, CETP, CFB, CFTR, CGNL1, CHAT, CHD7, CHEK2, CHRM2, CHRNA7, CHST10, CHST3, CIITA, CLEC16A, CLINT1, CNA1, CNBP, COL1A2,
COL2A1, COL6A1, COL6A2, COL6A3, COL8A1, COMT, CPB2, CRHR1, CRP, CRY1, CRYAB, CSF1R, CSRP3, CST3, CTLA4, CTNNA1, CTNNA3, CTNNB1, CTNNBL1, CTNND2, CUBN, CX3CL1, CXCR1, CXCR2, CYP11B1,
CYP11B2, CYP19A1, CYP1A2, CYP2C19, CYP2C8, CYP2C9, CYP2D6, CYP2E1, CYP3A4, CYP3A5, CYP3A7, DBH, DCAF4L2, DCC, DCN, DDIT3, DEK, DES, DFNA18, DGKI, DIAPH2, DISC1, DLST, DLX6, DMD,
DNMBP, DNMT3B, DPP4, DRD2, DRD3, DRD4, DRD5, DTNBP1, DUOX2, EBF1, EDN1, EGFR, EIF4G1, EMILIN1, ENG, EPAS1, EPYC, ERAP2, ERBB2, ERBB4, ERCC2, ERG, ESR1, ETS2, EVC2,
EXT1, EXT2, EYS, F10, F11, F12, F5, F7, F8, F9, FAF1, FAM168A, FAP, FAS, FASLG, FBLIM1, FBN1, FCER1A, FCGR2A, FCGR3A, FCGR3B, FCN2, FCRL3, FCRL5, FERMT1,
FGB, FGF10, FGFR1, FHIT, FILIP1L, FLG, FMO3, FMR1, FOXE1, FSHR, FTO, FUT3, G6PC1, G6PC2, G6PD, GABRA2, GABRB1, GABRB3, GABRG1, GABRG2, GAD1, GADD45G, GALNT1, GATA3, GATA4,
GBA1, GCA, GCK, GCKR, GFRA1, GFRA2, GFRA3, GGT1, GH1, GHR, GHRL, GIGYF2, GIPC3, GJB2, GJC2, GNA11, GNA14, GNA15, GNAS, GNE, GNPTAB, GNRHR, GP5, GP9, GRIK2,
GRIK3, GRIN2A, GRIN2B, GSDME, GSTZ1, H2AX, HAMP, HAND2, HASPIN, HAVCR2, HBB, HFE, HIF1A, HLA-A, HLA-B, HLA-C, HLA-DPB1, HLA-DQA1, HLA-DQB1, HLA-DRB1, HLA-DRB3, HLA-DRB5, HLA-E, HLA-G, HMGXB4,
HMX1, HNF4A, HOXA1, HOXA10, HOXD10, HSPB1, HTR1B, HTR2C, HTRA1, HTT, HYAL4, IBD5, ICAM1, ICAM2, ICOS, IDDM17, IDDM9, IDE, IFIH1, IFNG, IGF1, IGF2, IL10, IL10RA, IL12B,
IL17A, IL1A, IL1B, IL1RN, IL2, IL21, IL23R, IL2RB, IL36RN, IL4, IL4R, IL6, IL6ST, ILK, IMMP2L, INHBA, INS, INSR, IRAK2, IRF5, IRF6, ISG15, ITGA2, ITGA4, ITGB1,
ITPR3, JARID2, JAZF1, KAT5, KCNH2, KCNJ11, KCNK1, KDM5A, KDR, KERA, KIR2DL1, KIR2DL3, KIR2DS2, KIR2DS3, KIR2DS4, KIR2DS5, KIR3DL1, KRT85, LCT, LHB, LIPG, LPA, LPAR6, LPL, LRRK2,
LRTOMT, LTA, LTBP2, LUM, MAP2K4, MAP3K5, MAPT, MBL2, MC4R, MDM2, MECP2, MEF2A, MEX3C, MGR1, MGRN1, MICA, MICB, MIF, MITF, MLH1, MLXIPL, MME, MMP1, MMP12, MMP14,
MMP3, MOG, MPO, MSH2, MST1R, MTHFR, MTNR1B, MTO1, MTOR, MTRR, MTTP, MYH9, MYO7A, MYOC, NAA25, NAMPT, NCKIPSD, NCSTN, NDE1, NEB, NEBL, NEDD4L, NES, NEU2, NF1,
NFE2L2, NFKBIL1, NFKBIZ, NOD2, NOS1AP, NOS2, NOTCH1, NOTCH4, NPPA, NPPB, NR3C1, NRG1, NRG2, NTM, NTN1, NTRK1, NTRK2, NUCLEOLIN, OGG1, OPRD1, OSBPL10, OTSC3, OTSC4, OTSC7, OVOL2,
P2RY1, P2RY12, PAFAH1B2, PANX1, PARK16, PARK3, PARK7, PARP1, PARVB, PAX6, PAX7, PDE4D, PDGFB, PDGFRA, PDGFRB, PDYN, PFKM, PHIP, PHOX2A, PI4K2A, PICALM, PIK3C2A, PIKFYVE, PITX2, PKLR,
PLAU, PLCE1, PLEC, PLEKHA1, PON1, PON2, PON3, POU4F3, PPARG, PPARGC1A, PRKCA, PRKN, PRNP, PROSER1, PROZ, PRPS1, PSCA, PSMB8, PSMD9, PSORS1C1, PSORS9, PTEN, PTGS1, PTGS2, PTH1R,
PTK2, PTPN22, PTPRC, RAB7A, RAMP2, RAPGEF3, RASGRP1, RB1, RBFOX3, RBM8A, RBP4, RCC1, RELN, REN, REST, RET, RETN, RGS1, RGS4, RNASEL, RNF185, ROR2, RORC, RPGR, RUNX1,
RXRA, RXRB, SCN1A, SCN9A, SCNN1B, SELP, SEM1, SERPINC1, SERPINE2, SERPING1, SFRP4, SFTPA2, SGCE, SH3TC2, SHBG, SHOX, SLC11A1, SLC1A1, SLC1A5, SLC22A4, SLC22A5, SLC24A2, SLC25A22, SLC25A40, SLC2A10,
SLC46A2, SLC4A1, SLC4A11, SLC6A2, SLC6A3, SLC6A4, SNCA, SOAT1, SORL1, SOX2, SPATA7, SPRED1, SPRED2, SRC, SRD5A2, SRGAP1, SSTR5, STAMBP, STAT3, STING1, STK39, STXBP5L, SULT1A1, SULT1A2, SULT1B1,
SULT1E1, SUSD6, TAF1, TAP2, TBR1, TCF19, TCF4, TCF7L2, TCIRG1, TDP1, TEK, TERF2IP, TG, TGFB1, TGFB3, TGFBR2, TGFBR3, THADA, TIMD4, TLR2, TLR4, TMC1, TMIE, TMPRSS2, TNC,
TNF, TNFRSF11B, TNFRSF1A, TNFRSF1B, TNFSF11, TOM1, TOMM40, TP73, TPH1, TPH2, TPO, TPSAB1, TPSB2, TSHR, TSLP, TTC12, TUBB3, TUSC3, TYMS, UBC, UGT1A1, UGT1A6, UGT1A7, UGT1A9, UGT2B15,
UIMC1, USF1, USH1C, VCAN, VCP, VDR, VEGFA, VTN, VUR, VWF, WFS1, WNK3, WWOX, XRCC1, ZFHX3, ZHX1, ZNF804A, ZPR1, ZRANB1
